Organism: Homo sapiens
Source: TFLink, small-scale evidence

Targets (1):
- RUNX1 (RUNX family transcription factor 1): inferred by curator [TRRUST]; PMID 24327541, 29087512

Transcription factor: TOP2B (DNA topoisomerase II beta)
